type 1 parathyroid hormone receptor binding
Macaca mulatta, Gene Ontology annotations

Binding to a type 1 parathyroid hormone receptor.

Identifier: GO:0031857
Parent terms: is a parathyroid hormone receptor binding
Aspect: molecular function
Evidence codes: IEA electronic annotation

Genes annotated directly (1):
- PTH (parathyroid hormone): enables, IEA
